Transcription factor: ZNF555 (zinc finger protein 555)
Species: Homo sapiens
Database: ChEA3 tissue library, endocrine glands
Content: genes co-expressed with the factor in samples of this tissue

Co-expressed genes (300):
LINC03042, LRRC37A9P, MTND1P32, NPAP1P3, DNAL1, GABRP, ATP10B, ANGPT4, AARD, ZNF490, RP11-266L9.1, MAGEA10, TMEM39A, TPM3P9, RPS6KL1, ZNF461, RP11-507E23.1, AL360294.1, ONECUT3, RP11-129B9.1, FAUP2, MAGEA11, BRI3BPP1, ATP6V0D2, PRR16,
CCDC158, DNAJC5G, ARSG, ST13P5, RP5-1107A17.2, RP11-567M21.3, NANOGP1, RP11-290L7.5, DHX35, DCAF4L2, RP11-146N23.1, RPL37P6, NANOS3, SHC1P2, MGAT4EP, HSPD1P11, DDX50P2, CACNG2, RP11-349N19.2, BEST2, RPL23AP28, ATP13A5, RGPD3, AC008686.1, IL10,
RP11-277P12.6, RPSAP53, KCNMB1, ACTG1P19, ZDHHC22, UBTFL9, GABARAPL3, SLC8A3, PAGE5, AL590235.1, RP1-27O5.3, TERB1, FBXO45, RPL12P16, NNAT, RP11-592N21.1, RPS4XP9, PXDNL, POTEH, PAX3, RPL6P25, AC009487.6, RP11-295H24.3, OR8B7P, CABP4,
HORMAD2, DNMT3L, FHP1, CXorf58, OR13C3, TTL, HERC2P7, OR8B6P, RP11-1072N2.2, RPL23AP62, PCDHB17P, GARIN1B, RP11-560B16.5, ANP32BP3, RP11-467L19.8, RPS15AP12, GNMT, SPO11, RPL12P34, RP11-138H8.4, RP13-580B18.2, RPS3AP1, OR3A1, ENSAP1, RP11-123M21.2,
RP11-366M4.17, AC098831.4, RP3-514P16.1, RP3-399J4.2, HYAL4, RPS24P17, HOXD10, LINC00933, RP11-294C11.10, DRGX, RP11-603B24.1, PRG4, APELA, SCN11A, RP11-6B6.3, HMGA1P3, MTMR8, GDNF, IL12B, NPM1P35, SMC1B, RP11-177B4.1, SPATA22, CYLC2, HNRNPA3P12,
RPS24P13, SLC9B1, NGLY1, CTB-159G17.4, SYNGR4, AL928654.7, RPL5P12, P2RX7, TBX6, RANP4, ZSCAN22, RP11-65N13.6, RPL23AP24, TP63, RPSAP29, AC009950.1, TCP11, GALK2, LAMB4, RPL31P2, RP5-828K20.1, OTUD6A, TEN1, ACOT9, DRC7,
TPI1P1, RPL26P30, RPSAP18, BAG4, SUGT1P2, SLC6A20, LA16C-60G3.7, AC108039.1, SVOP, BCAT2, DNAI4, RP1-89D4.1, EEF1A1P29, RP11-149F8.3, TEN1-CDK3, DBNDD1, PMS2P9, ZNF394, HRH4, ZNF280C, REEP1, PCDHB5, ETFBKMT, AL023875.1, CCNB1IP1,
ZNF620, RP11-762H8.2, HAUS3, SPEF2, RUNX3, ACSM6, RAD51AP2, PAGE2B, RP11-307P22.1, UPB1, ZNF28, RP11-307L3.2, RP11-492D6.3, AC026248.1, RP1-34L19.1, CCR6, OTUD6B, CIROZ, TPM4P1, ARHGAP42P5, DDX50, PCDHB18P, CCDC27, TUBGCP5, AC115617.2,
RP11-257K9.8, NPIPB4, EGLN3, FAM133A, MS4A4E, FLG2, CLN8, CNBD2, GJA9, LDHAL6CP, UBXN2A, TNNI3K, TLK2, BACH2, RLN2, FH, UBE2Q2P16, CREG2, TRABD2A, RPSAP74, SV2B, GALNT4, RP5-890O15.3, ZNF235, CIPC,
HORMAD1, RP11-849H4.2, SLC22A3, RP5-994D16.12, VSIG1, ASGR1, CFAP210, LEP, RMC1, FRG1BP, FZD7, LINC02898, MTCO1P25, RBM8B, FHIT, SGTB, RRP1B, H2AC1, RP11-371E8.4, ARHGAP26, ZNF546, TUT7, RP11-1113L8.6, LRRTM2, CHIC2,
PLA2G4C, MCTS2, ARL17B, TFB1M, RP11-646I6.3, TINCR, OLA1P2, IL40, FMNL1, HTATSF1P1, CTD-3138B18.4, POLR2J2, AL592183.1, TP73, HSPE1P8, CRYZL1, WDR20, DUSP18, ZBTB8A, AC073055.2, NUGGC, EXOSC6, RP11-29O13.1, DUX4L19, TRNT1,
CNKSR2, ISG20L2, G6PC1, DNAH3, NAA16, LRRC74B, OR7E94P, POU5F1, SRGAP1, ZNF429, LAMTOR3, SLF1, ADH6, RP11-43P5.1, RPS6P21, AURKB, BUB1, BCOR, CH17-5A7.1, CDC20B, SUN3, APOBEC3G, HOXA9, MOGAT3, CYSLTR1
